Organism: Homo sapiens
Source: Harmonizome dataset Phosphosite Textmining Biological Term Annotations
Set type: biological term
Association: protein-biological term associations by occurrence of biological term in abstracts of publications describing phosphosite on protein
Measurement: association by text-mining

Genes (63):
- LIMK2 (LIM domain kinase 2)
- PDPK1 (3-phosphoinositide dependent protein kinase 1)
- DOK2 (docking protein 2)
- GYS1 (glycogen synthase 1)
- PPP2CA (protein phosphatase 2 catalytic subunit alpha)
- TBC1D1 (TBC1 domain family member 1)
- CDKN1B (cyclin dependent kinase inhibitor 1B)
- FOXO4 (forkhead box O4)
- LMNA (lamin A/C)
- PTEN (phosphatase and tensin homolog)
- SKI (SKI proto-oncogene)
- ICOS (inducible T cell costimulator)
- ATF2 (activating transcription factor 2)
- EIF4EBP1 (eukaryotic translation initiation factor 4E binding protein 1)
- ERBB2 (erb-b2 receptor tyrosine kinase 2)
- HJURP (Holliday junction recognition protein)
- BAX (BCL2 associated X, apoptosis regulator)
- GSK3B (glycogen synthase kinase 3 beta)
- CFL1 (cofilin 1)
- FOXO1 (forkhead box O1)
- YBX1 (Y-box binding protein 1)
- EGFR (epidermal growth factor receptor)
- NFKBIA (NFKB inhibitor alpha)
- MTOR (mechanistic target of rapamycin kinase)
- MST1R (macrophage stimulating 1 receptor)
- MAPK3 (mitogen-activated protein kinase 3)
- RPS6KB1 (ribosomal protein S6 kinase B1)
- INSR (insulin receptor)
- NOS3 (nitric oxide synthase 3)
- IRS2 (insulin receptor substrate 2)
- TP53RK (TP53 regulating kinase)
- AKT1 (AKT serine/threonine kinase 1)
- RPS6 (ribosomal protein S6)
- HTT (huntingtin)
- IRS1 (insulin receptor substrate 1)
- CACNB2 (calcium voltage-gated channel auxiliary subunit beta 2)
- AKT1S1 (AKT1 substrate 1)
- TSC2 (TSC complex subunit 2)
- RUNX2 (RUNX family transcription factor 2)
- CDKN1A (cyclin dependent kinase inhibitor 1A)
- GSK3A (glycogen synthase kinase 3 alpha)
- CD28 (CD28 molecule)
- SRC (SRC proto-oncogene, non-receptor tyrosine kinase)
- TNK2 (tyrosine kinase non receptor 2)
- TP53 (tumor protein p53)
- RELA (RELA proto-oncogene, NF-kB subunit)
- LIMK1 (LIM domain kinase 1)
- HMOX1 (heme oxygenase 1)
- BAD (BCL2 associated agonist of cell death)
- MAPK1 (mitogen-activated protein kinase 1)
- PPP2R5B (protein phosphatase 2 regulatory subunit B'beta)
- FOXO3 (forkhead box O3)
- MAPK14 (mitogen-activated protein kinase 14)
- MDM2 (MDM2 proto-oncogene)
- SGK1 (serum/glucocorticoid regulated kinase 1)
- WNK1 (WNK lysine deficient protein kinase 1)
- ITGB3 (integrin subunit beta 3)
- DPYSL2 (dihydropyrimidinase like 2)
- TBC1D4 (TBC1 domain family member 4)
- RICTOR (RPTOR independent companion of MTOR complex 2)
- CREB1 (cAMP responsive element binding protein 1)
- PRKACA (protein kinase cAMP-activated catalytic subunit alpha)
- PRKAA1 (protein kinase AMP-activated catalytic subunit alpha 1)

Set: akt/pkb
